His-Purkinje system cell differentiation
Macaca mulatta, Gene Ontology annotations

The process in which a relatively unspecialized cell acquires the specialized structural and/or functional features of a cell of the His-Purkinje system. These cells form the fibers regulate cardiac muscle contraction in the ventricles.

Identifier: GO:0060932
Parent terms: is a cardiac muscle cell differentiation; part of His-Purkinje system development
Child terms with annotated genes: atrioventricular bundle cell differentiation (2)
Aspect: biological process
Evidence codes: IEA electronic annotation

Genes annotated directly (1):
- IRX3 (iroquois homeobox 3): involved in, IEA

Further genes annotated to more specific terms (1):
TBX5
